GO term: 3',5'-cyclic-AMP phosphodiesterase activity
Species: Mus musculus
Database: Gene Ontology annotations
Description: Catalysis of the reaction: 3',5'-cyclic AMP + H2O = AMP + H+.
Identifier: GO:0004115
Synonyms: 3',5' cAMP-specific phosphodiesterase activity; 3',5'-cAMP-specific phosphodiesterase activity; 3',5'-cyclic-AMP-specific phosphodiesterase activity; adenosine 3',5'-cyclophosphate-specific phosphodiesterase activity; cAMP-specific phosphodiesterase activity; cyclic AMP-specific phosphodiesterase activity
Parent terms: is a 3',5'-cyclic-nucleotide phosphodiesterase activity
Child terms with annotated genes: calmodulin-activated dual specificity 3',5'-cyclic-GMP, 3',5'-cyclic-AMP phosphodiesterase activity (3)
Aspect: molecular function
Evidence codes: EXP inferred from experiment; IBA biological aspect of ancestor; IDA direct assay; IEA electronic annotation; IMP mutant phenotype; ISO sequence orthology; ISS sequence or structural similarity

Genes annotated directly (18):
- Prune1 (prune exopolyphosphatase): enables, IEA
- Pde4d (phosphodiesterase 4D, cAMP specific): enables, IDA (occurs in heart) PMID:21670503; IEA; ISS; IBA; 1 more
- Pde4b (phosphodiesterase 4B, cAMP specific): enables, IDA (occurs in heart) PMID:21670503; IEA; IBA; ISO; 1 more
- Pde8a (phosphodiesterase 8A): enables, IDA PMID:9671792; IEA; IBA; ISO
- Pde1b (phosphodiesterase 1B, Ca2+-calmodulin dependent): enables, ISS; ISO; IEA
- Pde1a (phosphodiesterase 1A, calmodulin-dependent): enables, IDA PMID:15901640; IEA; ISO
- Pde10a (phosphodiesterase 10A): enables, EXP PMID:10359840; IBA; ISO; IEA
- Pde3a (phosphodiesterase 3A, cGMP inhibited): enables, IDA PMID:11420239; IBA; IEA; ISO
- Pde7b (phosphodiesterase 7B): enables, IDA PMID:10872825; IEA; IBA; ISO
- Enpp1 (ectonucleotide pyrophosphatase/phosphodiesterase 1): enables, ISS; IEA; ISO
- Pde4c (phosphodiesterase 4C, cAMP specific): enables, IEA; ISS; IBA; ISO
- Pde8b (phosphodiesterase 8B): enables, IDA (occurs in adrenal gland) PMID:21187369; IEA; IBA; ISO
- Pde1c (phosphodiesterase 1C): enables, EXP PMID:8810348; ISO; IEA
- Pde3b (phosphodiesterase 3B, cGMP-inhibited): enables, IDA PMID:10454575; IBA; ISO; IEA
- Pde11a (phosphodiesterase 11A): enables, IEA; ISS; IBA; ISO
- Pde7a (phosphodiesterase 7A): enables, IDA PMID:11027622; IEA; IBA; ISO; 1 more
- Pde4a (phosphodiesterase 4A, cAMP specific): enables, EXP PMID:11267656; IDA (occurs in heart) PMID:21670503; IDA PMID:11267656; IEA; 3 more
- Pde2a (phosphodiesterase 2A, cGMP-stimulated): enables, EXP PMID:21724846; IMP PMID:21724846; ISS; IBA; 2 more

Genes annotated directly: enables, IBA (5):
- Pde5a (phosphodiesterase 5A, cGMP-specific)
- Pde6a (phosphodiesterase 6A, cGMP-specific, rod, alpha)
- Pde6b (phosphodiesterase 6B, cGMP, rod receptor, beta polypeptide)
- Pde6c (phosphodiesterase 6C, cGMP specific, cone, alpha prime)
- Pde9a (phosphodiesterase 9A)
